Organism: Homo sapiens
Source: Enrichr library GO Biological Process 2026
Set type: genes annotated to a Gene Ontology biological process
Resource: http://www.geneontology.org/

Genes (83):
- AASS (aminoadipate-semialdehyde synthase)
- ACADSB (acyl-CoA dehydrogenase short/branched chain)
- ACAT1 (acetyl-CoA acetyltransferase 1)
- ACMSD (aminocarboxymuconate semialdehyde decarboxylase)
- AFMID (arylformamidase)
- AGXT (alanine--glyoxylate aminotransferase)
- AGXT2 (alanine--glyoxylate aminotransferase 2)
- ALDH4A1 (aldehyde dehydrogenase 4 family member A1)
- ALDH6A1 (aldehyde dehydrogenase 6 family member A1)
- ALDH7A1 (aldehyde dehydrogenase 7 family member A1)
- AMDHD1 (amidohydrolase domain containing 1)
- ARG1 (arginase 1)
- ARHGAP11B (Rho GTPase activating protein 11B)
- ASPG (asparaginase)
- ASRGL1 (asparaginase and isoaspartyl peptidase 1)
- ASS1 (argininosuccinate synthase 1)
- AUH (AU RNA binding methylglutaconyl-CoA hydratase)
- BCAT1 (branched chain amino acid transaminase 1)
- BCAT2 (branched chain amino acid transaminase 2)
- BLMH (bleomycin hydrolase)
- CAD (carbamoyl-phosphate synthetase 2, aspartate transcarbamylase, and dihydroorotase)
- CARNMT1 (carnosine N-methyltransferase 1)
- CARNS1 (carnosine synthase 1)
- CBS (cystathionine beta-synthase)
- CDO1 (cysteine dioxygenase type 1)
- CRYM (crystallin mu)
- CSAD (cysteine sulfinic acid decarboxylase)
- DAO (D-amino acid oxidase)
- DDAH1 (dimethylarginine dimethylaminohydrolase 1)
- DDO (D-aspartate oxidase)
- DLD (dihydrolipoamide dehydrogenase)
- ECHS1 (enoyl-CoA hydratase, short chain 1)
- FAH (fumarylacetoacetate hydrolase)
- GAD1 (glutamate decarboxylase 1)
- GCDH (glutaryl-CoA dehydrogenase)
- GLS (glutaminase)
- GLS2 (glutaminase 2)
- GLUD1 (glutamate dehydrogenase 1)
- GLUD2 (glutamate dehydrogenase 2)
- GLUL (glutamate-ammonia ligase)
- GOT1 (glutamic-oxaloacetic transaminase 1)
- GOT2 (glutamic-oxaloacetic transaminase 2)
- GSTZ1 (glutathione S-transferase zeta 1)
- HAL (histidine ammonia-lyase)
- HDC (histidine decarboxylase)
- HGD (homogentisate 1,2-dioxygenase)
- HIBADH (3-hydroxyisobutyrate dehydrogenase)
- HIBCH (3-hydroxyisobutyryl-CoA hydrolase)
- HMGCL (3-hydroxy-3-methylglutaryl-CoA lyase)
- HMGCLL1 (3-hydroxy-3-methylglutaryl-CoA lyase like 1)
- HNMT (histamine N-methyltransferase)
- HOGA1 (4-hydroxy-2-oxoglutarate aldolase 1)
- HPD (4-hydroxyphenylpyruvate dioxygenase)
- HSD17B10 (hydroxysteroid 17-beta dehydrogenase 10)
- HYKK (hydroxylysine kinase)
- IDO1 (indoleamine 2,3-dioxygenase 1)
- IDO2 (indoleamine 2,3-dioxygenase 2)
- IL4I1 (interleukin 4 induced 1)
- IVD (isovaleryl-CoA dehydrogenase)
- KMO (kynurenine 3-monooxygenase)
- KYNU (kynureninase)
- MAT1A (methionine adenosyltransferase 1A)
- MCCC1 (methylcrotonyl-CoA carboxylase subunit 1)
- MCCC2 (methylcrotonyl-CoA carboxylase subunit 2)
- MTRR (5-methyltetrahydrofolate-homocysteine methyltransferase reductase)
- NOS1 (nitric oxide synthase 1)
- NOS2 (nitric oxide synthase 2)
- NOS3 (nitric oxide synthase 3)
- OAT (ornithine aminotransferase)
- OTC (ornithine transcarbamylase)
- PAH (phenylalanine hydroxylase)
- PIPOX (pipecolic acid and sarcosine oxidase)
- PRODH (proline dehydrogenase 1)
- PRODH2 (proline dehydrogenase 2)
- RIDA (reactive intermediate imine deaminase A)
- SDS (serine dehydratase)
- SDSL (serine dehydratase like)
- SHMT1 (serine hydroxymethyltransferase 1)
- SHMT2 (serine hydroxymethyltransferase 2)
- SLC25A21 (solute carrier family 25 member 21)
- TAT (tyrosine aminotransferase)
- TDO2 (tryptophan 2,3-dioxygenase)
- UROC1 (urocanate hydratase 1)

Gene list: L-amino Acid Catabolic Process (GO:0170035)
